# beta-catenin destruction complex binding (GO:1904713)

Organism: Homo sapiens
Source: miEAA, GO Annotations indirect mature

microRNAs (91):
hsa-miR-8068, hsa-miR-873-5p, hsa-miR-548bb-3p, hsa-miR-3130-3p, hsa-miR-323a-5p, hsa-miR-582-5p, hsa-miR-6825-5p, hsa-miR-548ac, hsa-miR-876-3p, hsa-miR-484, hsa-miR-548j-3p, hsa-miR-3127-3p, hsa-miR-548x-3p, hsa-miR-6716-5p, hsa-miR-6735-5p, hsa-miR-4716-3p, hsa-miR-574-5p, hsa-miR-6888-5p, hsa-miR-4436b-3p, hsa-miR-6818-5p, hsa-miR-6762-5p, hsa-miR-6879-5p, hsa-miR-625-5p, hsa-miR-15b-5p, hsa-miR-548ah-3p,
hsa-miR-6883-5p, hsa-miR-7106-5p, hsa-miR-6794-5p, hsa-miR-6867-5p, hsa-miR-223-5p, hsa-miR-6783-5p, hsa-miR-147a, hsa-miR-5011-5p, hsa-miR-34b-3p, hsa-miR-29b-3p, hsa-miR-567, hsa-miR-29a-3p, hsa-miR-6785-5p, hsa-miR-3924, hsa-miR-6132, hsa-miR-582-3p, hsa-miR-6845-5p, hsa-miR-548ae-3p, hsa-miR-3619-5p, hsa-miR-361-3p, hsa-miR-149-3p, hsa-miR-4632-5p, hsa-miR-548aj-3p, hsa-miR-214-3p, hsa-miR-297,
hsa-miR-548h-3p, hsa-miR-548aq-3p, hsa-miR-6824-5p, hsa-miR-3679-3p, hsa-miR-548d-3p, hsa-miR-4728-5p, hsa-miR-6081, hsa-miR-3120-3p, hsa-miR-511-3p, hsa-miR-5010-3p, hsa-miR-4637, hsa-miR-29c-3p, hsa-miR-548am-3p, hsa-miR-548z, hsa-miR-190a-3p, hsa-miR-410-3p, hsa-miR-6738-3p, hsa-miR-4790-3p, hsa-miR-6165, hsa-miR-15a-5p, hsa-miR-7843-5p, hsa-miR-544a, hsa-miR-4441, hsa-miR-1277-5p, hsa-miR-3150b-3p,
hsa-miR-4793-3p, hsa-miR-335-5p, hsa-miR-4536-5p, hsa-miR-205-5p, hsa-miR-34c-3p, hsa-miR-6756-3p, hsa-miR-599, hsa-miR-6510-5p, hsa-miR-765, hsa-miR-195-5p, hsa-miR-6836-5p, hsa-miR-4784, hsa-miR-16-5p, hsa-miR-656-3p, hsa-miR-3148, hsa-miR-761
